Organism: Canis lupus familiaris
Source: Gene Ontology annotations
Aspect: biological process
Evidence codes: IBA biological aspect of ancestor; IEA electronic annotation

Genes annotated directly (3):
- A0A8I3P2U0: involved in, IBA
- BSX (brain specific homeobox): involved in, IBA
- NANOG (Nanog homeobox): involved in, IBA

Genes annotated directly: involved in, IEA (11):
ASCL2 CTR9 GNL3 LEO1 METTL14 MTF2 PAF1 RTF1 SETD6 TCF15 TUT4

Further genes annotated to more specific terms (10):
- NOTCH1 (notch receptor 1)
- JAG1 (jagged canonical Notch ligand 1)
- MMP24 (matrix metallopeptidase 24)
- SIX2 (SIX homeobox 2)
- NANOS2 (nanos C2HC-type zinc finger 2)
- PIWIL2 (piwi like RNA-mediated gene silencing 2)
- SOX9 (SRY-box transcription factor 9)
- PROX1 (prospero homeobox 1)
- NOG (noggin)
- HES5 (hes family bHLH transcription factor 5)

GO term: stem cell population maintenance
The process by which an organism or tissue maintains a population of stem cells of a single type. This can be achieved by a number of mechanisms: stem cell asymmetric division maintains stem cell numbers; stem cell symmetric division increases them; maintenance of a stem cell niche maintains the conditions for commitment to the stem cell fate for some types of stem cell; stem cells may arise de novo from other cell types.
Identifier: GO:0019827
Parent terms: is a multicellular organismal process; is a maintenance of cell number
Child terms with annotated genes: germ-line stem cell population maintenance (2); somatic stem cell population maintenance (3); neuronal stem cell population maintenance (5)
